Organism: Homo sapiens
Source: Enrichr library DisGeNET
Set type: genes associated with a disease
Resource: https://www.disgenet.org

Genes (9):
PCNA, TP53, CDKN2A, PYCARD, WNT10A, CCL2, MACROH2A2, STS, CDKN1A

Gene set: Anal intraepithelial neoplasia
